Organism: Sus scrofa
Source: Gene Ontology annotations
Aspect: molecular function
Evidence codes: IBA biological aspect of ancestor; IEA electronic annotation; ISS sequence or structural similarity

Genes annotated directly (2):
- ADRB2 (adrenoceptor beta 2): enables, IEA; IBA; ISS
- GPR88: enables, IEA

GO term: beta2-adrenergic receptor activity
Combining with epinephrine or norepinephrine to initiate a change in cell activity via activation of a G protein, with pharmacological characteristics of beta2-adrenergic receptors.
Identifier: GO:0004941
Synonyms: beta2 adrenoceptor
Parent terms: is a beta-adrenergic receptor activity
